Relations of Homo sapiens GLT8D1 in curated interaction databases, through Pathway Commons

GLT8D1 interacts with ADAM30 (BioGRID) [PMID 33961781]; ADGRE5 (IntAct/BioGRID) [PMID 28514442, 33961781]; ATP2A3 (BioGRID) [PMID 33961781]; BCAR1 (BioGRID) [PMID 33001583]; CANT1 (BioGRID) [PMID 33961781]; CANX (BioGRID) [PMID 35271311]; CCNF (BioGRID) [PMID 36114006]; CEACAM21 (BioGRID) [PMID 33961781]; CFC1 (BioGRID) [PMID 33961781]; CFTR (IntAct) [PMID 36012204]; CLEC4A (BioGRID) [PMID 33961781]; DHH (BioGRID) [PMID 33961781]; DUSP6 (BioGRID) [PMID 27432908]; ENTPD2 (BioGRID) [PMID 33961781]; FAM20C (BioGRID) [PMID 32149426]; FAM3D (BioGRID) [PMID 33961781]; FMOD (BioGRID) [PMID 33961781]; GOLPH3 (BioGRID) [PMID 34473204]; GOLPH3L (BioGRID) [PMID 34473204]; GPR182 (BioGRID) [PMID 33961781]; HLA-DPA1 (IntAct/BioGRID) [PMID 28514442]; HNF4A (BIND) [PMID 14988562]; HTR3A (IntAct/BioGRID) [PMID 28514442]; HTR3C (IntAct/BioGRID) [PMID 28514442]; IL13RA2 (BioGRID) [PMID 33961781].
GLT8D1 interacts with IL27RA (BioGRID) [PMID 33961781]; KLK15 (BioGRID) [PMID 33961781]; LMBR1L (BioGRID) [PMID 31073040]; LRRC25 (BioGRID) [PMID 33961781]; LRRN4CL (BioGRID) [PMID 33961781]; MAX (BIND) [PMID 12808131]; MVD (BioGRID) [PMID 35271311]; MYC (BIND) [PMID 12808131]; NCR1 (BioGRID) [PMID 33961781]; NCR3 (BioGRID) [PMID 33961781]; OCRL (IntAct) [PMID 25107275]; P2RX4 (IntAct/BioGRID) [PMID 28514442]; PDE2A (BioGRID) [PMID 33087821]; PRKN (BioGRID) [PMID 35256949]; RAD17 (BioGRID) [PMID 35271311]; RAMP3 (BioGRID) [PMID 33961781]; SCN3B (BioGRID) [PMID 33961781]; SFTPA2 (BioGRID) [PMID 33961781]; SFTPC (BioGRID) [PMID 33961781]; SGCA (BioGRID) [PMID 33961781]; SLC16A11 (IntAct) [PMID 28666119]; SLC39A4 (BioGRID) [PMID 33961781]; TAF1 (BIND) [PMID 12808131]; TGOLN2 (BioGRID) [PMID 35696571]; TMED10 (BioGRID) [PMID 35271311].
GLT8D1 interacts with TMED2 (BioGRID) [PMID 35271311]; TMEM106A (BioGRID) [PMID 33961781]; TMEM106B (BioGRID) [PMID 33545068]; TMEM59 (BioGRID) [PMID 33961781]; TOR1AIP1 (BioGRID) [PMID 33961781]; UGGT1 (IntAct/BioGRID) [PMID 26496610]; UST (BioGRID) [PMID 33961781]; VSIG4 (BioGRID) [PMID 33961781]; ZRANB1 (BioGRID) [PMID 35944360].